Organism: Saccharomyces cerevisiae S288C
Source: Gene Ontology annotations
Aspect: molecular function
Evidence codes: IDA direct assay; IEA electronic annotation

Genes annotated directly (1):
- MAE1 (malate dehydrogenase (oxaloacetate-decarboxylating)): enables, IDA PMID:9603875; IEA

GO term: malic enzyme activity
Catalysis of the oxidative decarboxylation of malate with the concomitant production of pyruvate.
Identifier: GO:0004470
Parent terms: is a malate dehydrogenase activity
Child terms with annotated genes: malate dehydrogenase (decarboxylating) (NAD+) activity (1)
